# Synthesis of PS

Organism: Rattus norvegicus
Source: Reactome, Enrichment Map gene sets
Note: members projected from human orthologs

Genes (2):
Ptdss1, Ptdss2

Identifier: R-RNO-1483101.1
